Cnephaeus nilssonii: curated Gene Ontology annotations
Source: UniProt-GOA
Evidence codes: ISS sequence or structural similarity

mitochondrial electron transport, NADH to ubiquinone (biological process, GO:0006120)
- MT-ND1 (NADH-ubiquinone oxidoreductase chain 1): involved in, ISS

mitochondrial respiratory chain complex I assembly (biological process, GO:0032981)
- MT-ND1: involved in, ISS

NADH dehydrogenase (ubiquinone) activity (molecular function, GO:0008137)
- MT-ND1: enables, ISS

mitochondrial inner membrane (cellular component, GO:0005743)
- MT-ND1: located in, ISS
- MT-CYB (Cytochrome b): located in, ISS
